# amino acid transport

Organism: Macaca mulatta
Source: Gene Ontology annotations
Aspect: biological process
Evidence codes: IBA biological aspect of ancestor; IEA electronic annotation

The directed movement of amino acids, organic acids containing one or more amino substituents, into, out of or within a cell, or between cells, by means of some agent such as a transporter or pore.

Genes annotated directly (3):
- CLN3 (CLN3 lysosomal/endosomal transmembrane protein, battenin): involved in, IEA; IBA
- SLC3A1 (solute carrier family 3 member 1): involved in, IBA; IEA
- SLC7A3 (solute carrier family 7 member 3): involved in, IBA; IEA

Genes annotated directly: involved in, IBA (12):
SLC6A1, SLC6A2, SLC6A12, SLC6A8, SLC6A4, SLC6A6, SLC7A14, SLC6A11, SLC6A3, SLC6A18, SLC7A4, SLC6A16

Genes annotated directly: involved in, IEA (9):
SLC7A2, SLC7A1, SLCO5A1, SLC7A8, SLC3A2, SLC38A2, SLC7A5, SLC6A20, SLC7A11

Further genes annotated to more specific terms (78):
ACE2 BEST1 CLTRN CTNS GJA1 KCNK1 LLGL2 LRRC8A LRRC8B LRRC8C LRRC8D LRRC8E MFSD12 SFXN1 SFXN3 SLC15A4 SLC16A2 SLC17A6 SLC17A7 SLC17A8 SLC1A1 SLC1A2 SLC1A3 SLC1A4 SLC1A5
SLC1A6 SLC1A7 SLC22A2 SLC22A4 SLC25A12 SLC25A13 SLC25A15 SLC25A18 SLC25A2 SLC25A22 SLC25A29 SLC25A38 SLC25A45 SLC32A1 SLC36A1 SLC36A2 SLC36A3 SLC36A4 SLC38A1 SLC38A10 SLC38A11 SLC38A3 SLC38A4 SLC38A5 SLC38A6
SLC38A7 SLC38A8 SLC38A9 SLC43A1 SLC43A2 SLC47A1 SLC66A1 SLC66A1L SLC6A13 SLC6A14 SLC6A15 SLC6A17 SLC6A19 SLC6A5 SLC6A7 SLC6A9 SLC7A10 SLC7A13 SLC7A6 SLC7A7 SLC7A9 SLCO3A1 TMEM44 TSPO2 TTYH1
TTYH2 TTYH3 VPS54

Identifier: GO:0006865
Parent terms: is a transport
Child terms with annotated genes: amino acid transmembrane transport (82); acidic amino acid transport (30); basic amino acid transport (19); neutral amino acid transport (48); L-amino acid transport (69); gamma-aminobutyric acid transport (8); methionine transport (3); ornithine transport (7); tryptophan transport (6); hydroxyproline transport (1); D-amino acid transport (4); amino acid neurotransmitter reuptake (1)
